congenital myasthenic syndrome 2C
Caenorhabditis elegans, Alliance of Genome Resources disease annotations

A congenital myasthenic syndrome characterized by autosomal recessive inheritance of postsynaptic neuromuscular junction defects, early-onset muscle weakness, and low amplitude of the miniature endplate potential and current that has material basis in compound heterozygous mutation in the CHRNB1 gene on chromosome 17p13.

Identifier: DOID:0110680
Synonyms: CMS2C; congenital myasthenic syndrome 2C associated with acetylcholine receptor deficiency
Parent terms: is a autosomal recessive disease; is a congenital myasthenic syndrome; is a Congenital Myasthenic Syndrome, with Facial Dysmorphism, associated with Acetylcholine Receptor Deficiency
Evidence codes: IEA electronic annotation

Associated genes (1):
- acr-3 (Acetylcholine receptor subunit beta-type acr-3): implicated via orthology, IEA based on CHRNB1 (Hsa)
